# MP:0005240 abnormal amacrine cell morphology

Organism: Mus musculus
Source: Enrichr library MGI Mammalian Phenotype 2017
Set type: genes associated with a phenotype

Genes (11):
Atoh7, Dscam, Dscaml1, Fat3, Lamb2, Lamc3, Megf10, Neurod1, Plxna2, Plxna4, Sema6a
